Organism: Xenopus laevis
Source: Alliance of Genome Resources disease annotations
Evidence codes: IEA electronic annotation

Associated genes (1):
- lcat.L (lecithin-cholesterol acyltransferase L homeolog): implicated via orthology, IEA based on LCAT (Hsa)

Disease: Norum disease
An autosomal recessive disorder of lipoprotein metabolism caused by mutation of LECITHIN CHOLESTEROL ACYLTRANSFERASE gene. It is characterized by low HDL-cholesterol levels, and the triad of CORNEAL OPACITIES; HEMOLYTIC ANEMIA; and PROTEINURIA with renal failure.
Identifier: DOID:1391
Synonyms: alpha LCAT deficiency; alpha Lecithin Cholesterol Acyltransferase Deficiency; dyslipoproteinemic corneal dystrophy; FED; Fish Eye Disease; LCATA Deficiencies
Parent terms: is a hypolipoproteinemia; is a Hypoalphalipoproteinemias
